# BRPF1 (bromodomain and PHD finger containing 1)

Organism: Homo sapiens
Source: RegNetwork

Targets (2):
- ING5 (inhibitor of growth family member 5)
- MEAF6 (MYST/Esa1 associated factor 6)
